Organism: Homo sapiens
Source: Harmonizome dataset CCLE Cell Line Proteomics
Set type: cell line
Association: gene-cell line associations by differential expression of genes across cell lines
Measurement: protein expression by mass spectrometry

Genes (326):
CENPO, MYCBP, STING1, SLCO4A1, PXMP2, DMXL1, TNIK, RNF168, SNTA1, SYNM, SLC29A2, NACC1, CENPE, ASAP2, KRT6B, DCUN1D2, MKRN1, TACSTD2, BSDC1, TMEM45B, ICAM1, CDH6, MMACHC, ARHGAP39, UBE2B,
GIPC1, TPPP, CASP8, EEFSEC, VPS37A, PLSCR1, FRK, GPRASP2, TANC1, MCAM, NOVA1, TJP3, OBSL1, MAFK, DDX51, PLPP1, SETD2, BST1, LRMDA, LIMA1, S100A11, HLA-DPA1, PIBF1, EHD3, USP39,
PACS1, LCP1, KLK6, RUBCN, RAB3C, ECH1, MAP3K1, HFE, TOR4A, DERL1, PPAN, NF1, FGF2, LSG1, ATP5PF, TFIP11, RREB1, HEXIM1, CDK2, C1R, SNRPA, LANCL1, PBLD, SRGAP3, ADGRA3,
STRBP, CEACAM6, DACH1, ZMPSTE24, NUS1P3, CSPG4, EPN3, CEP63, STRN3, CAMK2D, ALG14, HLA-A, SLC15A4, RAD51, CNPY4, CPSF2, IDH3B, IRAK1, NAA30, HNRNPC, AHCY, MRM3, EIF2B5, CUL9, C10orf88,
ADGRL2, CARD10, ARLN, SPNS1, CD81, GMPPA, GLMP, SCLY, VRK3, LGALS8, CYCS, GRN, LDHB, GDF15, TRIQK, FLNA, SMCR8, ADIRF, IFIT2, ARRB1, AMACR, TLE4, TJAP1, OSTF1, LYSMD3,
CASP4, SIRAL2, ATP2B1, ARPC5L, ZNF618, LUM, TFB1M, ARL6IP4, MTMR2, RPLP1, APOBEC3D, MAP3K7, TFDP2, CBR3, GRIPAP1, TRAPPC12, TRIM16, ITPA, TRIP6, SLC35F6, BCAS2, BCKDK, CARMIL2, MPHOSPH8, PPP1R3D,
OTUB1, NCOA3, IGBP1, MRPS14, FBXL19, RCSD1, MARCHF6, TRAPPC2L, ZC3H14, RXRA, SLC35C1, CCDC97, DPP7, PSEN2, PGD, CENPL, SVBP, SYT7, BCAR3, BOD1L1, COG5, MEIS1, ITGAV, PPP4R3A, PDAP1,
NXF1, ITGA2, TMPRSS4, RFC4, DENND3, SAMD4A, CHAC2, FXR2, SDHB, DPP3, RPL6, CTBP2, MVP, PBXIP1, CIRBP, NDUFAF4, DNM1, SERBP1, DEPTOR, IFI35, CHMP1B, UBE2J2, MRNIP, ZZEF1, DNAJC13,
TBC1D4, TRIB3, KRT79, AIMP1, HRAS, PAX1, MRPL48, SPC25, PODXL, EGLN1, CCDC85C, ENO1, GRB10, REXO4, HDAC2, FBXW11, SUDS3, HSPA8, CLOCK, TOMM7, ZNF326, LYSMD2, PCYOX1, SRSF10, CETN3,
BRD2, TUBA1C, ALDH3B1, MRPL30, PTPRM, ACTR3, BORCS5, POC1B, COX5B, SORD, NDUFA2, CCM2, ARHGAP18, ATP6V1E1, UBE2I, NCKAP5L, PEF1, RNF31, MRPL39, ZMIZ1, RPS9, CPLX1, PJA2, PPFIA2, PSAT1,
BRCA2, RNF17, CRACDL, DYNC1I2, HNRNPUL1, MAP3K5, ACLY, CDK5, CSNK2A1, BICDL2, NCKIPSD, ZNF580, ALPL, BLOC1S3, CLK1, ATP1A1, MBTPS2, OTUD6B, TSG101, SLC2A6, ARIH1, DNM2, VTI1B, TBC1D22B, LYPD3,
NCOA2, DCBLD1, APOD, GGA2, RAB1A, VAMP3, SERPINI1, MKNK1, ERCC5, VPS26B, CAPN7, CCDC175, FAM20B, CHCHD7, EEIG2, TOP2A, FOXRED2, RFFL, ITGA6, MVB12A, CNNM2, NAV2, PNP, CYSTM1, SERPINE1,
RABIF, TTC9C, PARP4, COPS6, UXT, DPF2, HNRNPM, ERCC2, TMEM14C, APMAP, ERO1B, MAN1B1, RRP15, RAP1GAP2, PCNX3, STK3, GRAMD2B, IFRD1, TSPAN31, DR1, AUH, TNPO2, HSP90AA1, CAPN1, FZD6,
ETS1

Set: SBC5_LUNG
Small Cell Lung Cancer cell line (Cancer Cell Line Encyclopedia)
Link: https://depmap.org/portal/cell_line/SBC5_LUNG
